# StemCell_Yang08_53genes

Organism: Homo sapiens
Source: GeneSigDB
Tissue: Stem Cell
Study organism: Human
Platform: Custom cDNA Array
Source paper: PMID 18395814, Table1a1

Table 1a. Selected Genes Differentially Expressed in High-Grade Astrocytomas (Genes up-regulated in gliomas)

Genes (45):
- NME6 (NME/NM23 nucleoside diphosphate kinase 6)
- GPI (glucose-6-phosphate isomerase)
- SEMA3C (semaphorin 3C)
- UBA52 (ubiquitin A-52 residue ribosomal protein fusion product 1)
- SNAP23P1 (synaptosome associated protein 23 pseudogene 1)
- FKBP1A (FKBP prolyl isomerase 1A)
- MKRN1 (makorin ring finger protein 1)
- RPL27 (ribosomal protein L27)
- ZNF141 (zinc finger protein 141)
- S100P (S100 calcium binding protein P)
- CYP51A1 (cytochrome P450 family 51 subfamily A member 1)
- ETFA (electron transfer flavoprotein subunit alpha)
- REL (REL proto-oncogene, NF-kB subunit)
- ZKSCAN1 (zinc finger with KRAB and SCAN domains 1)
- RPL19 (ribosomal protein L19)
- RPL39 (ribosomal protein L39)
- CIB1 (calcium and integrin binding 1)
- CASP1 (caspase 1)
- EEF1A1 (eukaryotic translation elongation factor 1 alpha 1)
- CYB5R1 (cytochrome b5 reductase 1)
- KIF1B (kinesin family member 1B)
- ZNF211 (zinc finger protein 211)
- ACADVL (acyl-CoA dehydrogenase very long chain)
- CRK (CRK proto-oncogene, adaptor protein)
- PDE6B (phosphodiesterase 6B)
- ACOX3 (acyl-CoA oxidase 3, pristanoyl)
- MED6 (mediator complex subunit 6)
- MYL6 (myosin light chain 6)
- GTF2H2 (general transcription factor IIH subunit 2)
- ZNF254 (zinc finger protein 254)
- ZNF91 (zinc finger protein 91)
- RPSA (ribosomal protein SA)
- SELL (selectin L)
- TRAF5 (TNF receptor associated factor 5)
- CREB5 (cAMP responsive element binding protein 5)
- SCN11A (sodium voltage-gated channel alpha subunit 11)
- PABPC1 (poly(A) binding protein cytoplasmic 1)
- PCBP2 (poly(rC) binding protein 2)
- DIAPH1 (diaphanous related formin 1)
- MBD3 (methyl-CpG binding domain protein 3)
- VCL (vinculin)
- PPID (peptidylprolyl isomerase D)
- RPS9 (ribosomal protein S9)
- NT5C2 (5'-nucleotidase, cytosolic II)
- MRPL36 (mitochondrial ribosomal protein L36)
